Organism: Homo sapiens
Source: miEAA, NPInter mature

microRNAs (52):
hsa-miR-103a-2-5p, hsa-miR-1197, hsa-miR-1249-3p, hsa-miR-146a-3p, hsa-miR-146b-5p, hsa-miR-151a-3p, hsa-miR-151b, hsa-miR-152-3p, hsa-miR-155-3p, hsa-miR-15b-5p, hsa-miR-16-1-3p, hsa-miR-185-3p, hsa-miR-195-3p, hsa-miR-3184-3p, hsa-miR-320b, hsa-miR-320c, hsa-miR-320d, hsa-miR-324-3p, hsa-miR-326, hsa-miR-338-3p, hsa-miR-34a-3p, hsa-miR-34c-5p, hsa-miR-362-5p, hsa-miR-365a-3p, hsa-miR-365b-3p,
hsa-miR-378a-5p, hsa-miR-378b, hsa-miR-378c, hsa-miR-378d, hsa-miR-378e, hsa-miR-378f, hsa-miR-378h, hsa-miR-378i, hsa-miR-422a, hsa-miR-423-5p, hsa-miR-424-5p, hsa-miR-4306, hsa-miR-4429, hsa-miR-449a, hsa-miR-449b-3p, hsa-miR-4644, hsa-miR-493-5p, hsa-miR-497-3p, hsa-miR-500b-5p, hsa-miR-503-3p, hsa-miR-665, hsa-miR-668-3p, hsa-miR-670-5p, hsa-miR-7-2-3p, hsa-miR-7153-5p,
hsa-miR-874-3p, hsa-miR-876-5p

microRNA set: KRTCAP2
